Gene list: MP_ANEUPLOIDY
Species: Mus musculus
Database: MSigDB 2026.2.Mm, Mammalian Phenotype Ontology
Description: chromosome count is not an exact multiple of the haploid number
Exact source: MP:0004024

Members (53):
Apc, Atad5, Aurka, Bub1, Bub1b, Bub3, Ccp110, Cdc20, Cdc25a, Cenpa, Cep135, Cep57, Col1a1, Ddx11, Dido1, Dna2, Dot1l, Ercc1, Fen1, Fus, Gadd45a, Hormad1, Katnb1, Klf14, Lmna,
Mad1l1, Mad2l1, Mad2l1bp, Map9, Mbd1, Nek7, Oga, Pds5b, Pelo, Plk1, Rae1, Ranbp2, Rb1, Recql, Sgo1, Sirt1, Sirt2, Spast, Stag1, Tert, Tm9sf5, Top3b, Topors, Tpx2, Trp53,
Trp53bp1, Trp63, Usp44
